protein/peptide modification: increased (D-glucitol)
Saccharomyces cerevisiae S288C, Saccharomyces Genome Database phenotype annotations

Parent terms: is a protein/peptide modification: increased

Genes whose perturbation gives this phenotype (1):
- WSC3 (Wsc3p): overexpression, classical genetics, elevated temperature (37°C), phosphorylation PMID:12724381
